Organism: Mus musculus
Source: miEAA, NPInter mature

microRNAs (16):
mmu-miR-329-3p mmu-miR-1955-5p mmu-miR-377-3p mmu-miR-322-3p mmu-miR-718 mmu-miR-1907 mmu-miR-15a-3p mmu-miR-1894-3p mmu-miR-195a-5p mmu-miR-497a-5p mmu-miR-6240 mmu-miR-16-1-3p mmu-miR-15b-3p mmu-miR-211-5p mmu-miR-204-5p mmu-miR-362-3p

microRNA set: Mpdu1
